guanylate cyclase regulator activity
Bos taurus, Gene Ontology annotations

Modulates the activity of guanylate cyclase.

Identifier: GO:0030249
Parent terms: is a cyclase regulator activity
Child terms with annotated genes: guanylate cyclase activator activity (5); guanylate cyclase inhibitor activity (1)
Aspect: molecular function
Evidence codes: IDA direct assay; IEA electronic annotation; ISS sequence or structural similarity

Genes annotated directly (2):
- GUCA1A (guanylate cyclase activator 1A): enables, IDA PMID:26703466; ISS; IEA
- GUCA1B (guanylate cyclase activator 1B): enables, IEA

Further genes annotated to more specific terms (4):
NHERF4 GUCA2B GUCA2A NCS1
